Organism: Candida tropicalis MYA-3404
Source: Gene Ontology annotations
Aspect: biological process
Evidence codes: IEA electronic annotation

Genes annotated directly: acts upstream of or within, IEA (4):
SRR1 MCA1 CAP1 CTRG_00553

Further genes annotated to more specific terms (3):
- CKB1 (casein kinase 2 regulatory subunit)
- CKB2 (casein kinase 2 regulatory subunit)
- MOH1 (Moh1p)

GO term: apoptotic process
A programmed cell death process which begins when a cell receives an internal (e.g. DNA damage) or external signal (e.g. an extracellular death ligand), and proceeds through a series of biochemical events (signaling pathway phase) which trigger an execution phase. The execution phase is the last step of an apoptotic process, and is typically characterized by rounding-up of the cell, retraction of pseudopodes, reduction of cellular volume (pyknosis), chromatin condensation, nuclear fragmentation (karyorrhexis), plasma membrane blebbing and fragmentation of the cell into apoptotic bodies. When the execution phase is completed, the cell has died.
Identifier: GO:0006915
Synonyms: apoptotic cell death; apoptotic programmed cell death; programmed cell death by apoptosis
Parent terms: is a programmed cell death
Child terms with annotated genes: apoptotic signaling pathway (3)
